PMC3669416-pone.0064838.s001.xls-mHTT-HOXD10 HOXD10
Homo sapiens, Enrichr library Rummagene transcription factors

Study: PMC3669416
Set type: gene sets mined from supplementary tables of open-access papers
Resource: https://rummagene.com/

Genes (109):
ACTA2, AIRE, ANXA7, BAG5, BAZ1B, BRCA1, BRD2, CASP3, CDC37, CDH1, CDK2, CDK5, CEBPB, CHD4, CHEK1, CHEK2, COPS5, CSNK2A2, DDX5, DEK, DEPTOR, DVL1, DVL1P1, EP300, EPHA3,
GCM1, GRB2, GRIP1, GTF3C3, H4C1, H4C11, H4C12, H4C13, H4C14, H4C15, H4C16, H4C2, H4C3, H4C4, H4C5, H4C6, H4C8, H4C9, HABP4, HDAC1, HDAC2, HDAC7, HIC1, HMGB1, HOXB7,
HSPA1A, IRF3, KAT2B, KDM1A, MAD2L1BP, MECP2, MORF4L1, MTA1, NCOA1, NCOR1, NCOR2, NDUFB9, NFE2, NFKBIA, NFYB, NOS3, NPM1, OTUB1, PAK1, PIAS2, PLAGL1, PML, PPP4C, PRKAA1, PRMT1,
PSMC5, PURA, RB1, RGS2, RHEB, RIPK1, RPS3, RUVBL2, SERBP1, SF3B1, SIN3A, SIRT1, SKI, SMAD1, SMARCA4, SP1, SRC, STAU1, SUMO1, TADA2A, TBL1X, TBL1Y, TBPL1, TELO2, THRA,
THRB, TNIP2, TP53, TRIM28, UBC, VDR, YWHAE, YY1, ZCCHC10
